Organism: Homo sapiens
Source: CellMarker 2.0
Tissue: Breast
Condition: Breast Cancer

Marker genes (3):
- CLEC4C (C-type lectin domain family 4 member C): experiment (PMID 34611125)
- IL3RA (interleukin 3 receptor subunit alpha): experiment (PMID 34611125)
- JCHAIN (joining chain of multimeric IgA and IgM): experiment (PMID 34611125)

Cell type: Plasmacytoid dendritic cell(pDC), Breast, Breast Cancer
Cell Ontology: CL:0000784
Papers: Single-cell RNA sequencing reveals cell heterogeneity and transcriptome profile of breast cancer lymph node metastasis. Oncogenesis 2021 (PMID 34611125)
